microRNA set: Myasthenia gravis autoimmune experimental
Species: Rattus norvegicus
Database: miEAA, MNDR mature

microRNAs (11):
- rno-miR-101a-3p
- rno-miR-143-3p
- rno-miR-145-5p
- rno-miR-151-5p
- rno-miR-181c-3p
- rno-miR-193a-3p
- rno-miR-24-3p
- rno-miR-326-3p
- rno-miR-328a-3p
- rno-miR-33-5p
- rno-miR-423-3p
